Gene set: Hemorrhoids
Species: Homo sapiens
Database: Enrichr library PheWeb 2019
Set type: genes mapped to variants associated with a trait
Resource: http://pheweb.sph.umich.edu/

Genes (19):
CALN1, CARTPT, CNKSR3, DAAM1, DCAF4L2, DNM3, FFAR2, HELZ, MCTP2, METTL13, NXPH2, PTBP3, SAMD9, SERPINB9, SLC24A2, STC1, TMEM68, TMEM78, TRIM77
